Compounds and their targets, Probes & Drugs
Organism: Homo sapiens
Each line gives the genes, then the name.

ESR2 (biochemical pActivity 7.13; cellular pActivity 7.22); ESR1 (biochemical pActivity 7.46; cellular pActivity 8.28) -> PD134609
ESR2 (biochemical pActivity 7.15); ESR1 (biochemical pActivity 8.77) -> Compound 19
ESR2 (biochemical pActivity 7.19); ESR1 (biochemical pActivity 8.59) -> PD084408
ESR2 (biochemical pActivity 7.23); ESR1 (biochemical pActivity 6.86) -> PD179072
ESR2 (biochemical pActivity 7.23); ESR1 (biochemical pActivity 9.0) -> PD084953
ESR2 (biochemical pActivity 7.25); PGR (cellular pActivity 5.4); ESR1 (biochemical pActivity 8.49; cellular pActivity 6.04) -> GW5638
ESR2 (biochemical pActivity 7.27); ESR1 (biochemical pActivity 6.09) -> PD179392
ESR2 (biochemical pActivity 7.28); ESR1 (biochemical pActivity 8.89) -> PD081426
ESR2 (biochemical pActivity 7.3); ESR1 (biochemical pActivity 6.04) -> PD179951
ESR2 (biochemical pActivity 7.31); ESR1 (biochemical pActivity 5.93) -> PD181145
ESR2 (biochemical pActivity 7.34); ESR1 (biochemical pActivity 6.09) -> PD179158
ESR2 (biochemical pActivity 7.35); ESR1 (biochemical pActivity 6.33) -> PD181952
ESR2 (biochemical pActivity 7.35; cellular pActivity 7.01); ESR1 (cellular pActivity 8.52) -> Compound 4-D
ESR2 (biochemical pActivity 7.41); ESR1 (biochemical pActivity 5.07) -> PD179839
ESR2 (biochemical pActivity 7.41); ESR1 (biochemical pActivity 8.92) -> PD084933
ESR2 (biochemical pActivity 7.42; cellular pActivity 7.4); ESR1 (biochemical pActivity 9.02; cellular pActivity 8.77) -> PD081083
ESR2 (biochemical pActivity 7.43); ESR1 (biochemical pActivity 7.1) -> PD183206
ESR2 (biochemical pActivity 7.46); ESR1 (biochemical pActivity 9.6) -> PD082092
ESR2 (biochemical pActivity 7.6); ESR1 (biochemical pActivity 6.72) -> PD181808
ESR2 (biochemical pActivity 7.6); ESR1 (biochemical pActivity 7.5) -> PD179843
ESR2 (biochemical pActivity 7.68); ESR1 (biochemical pActivity 8.96; cellular pActivity 8.83) -> JNJ-17148066
ESR2 (biochemical pActivity 7.7); ESR1 (biochemical pActivity 6.54) -> PD005437
ESR2 (biochemical pActivity 7.75); ESR1 (biochemical pActivity 9.52) -> PD085183
ESR2 (biochemical pActivity 7.8); ESR1 (biochemical pActivity 6.33) -> PD182874
ESR2 (biochemical pActivity 7.8); ESR1 (biochemical pActivity 6.68) -> PD085179
ESR2 (biochemical pActivity 7.8); ESR1 (biochemical pActivity 9.32) -> PD081247
ESR2 (biochemical pActivity 7.82); ESR1 (biochemical pActivity 6.82) -> PD179999
ESR2 (biochemical pActivity 7.85); ESR1 (biochemical pActivity 5.94) -> PD005773
ESR2 (biochemical pActivity 7.89); ESR1 (biochemical pActivity 6.27) -> PD183105
ESR2 (biochemical pActivity 7.89); ESR1 (biochemical pActivity 6.58) -> PD179542
ESR2 (biochemical pActivity 7.92); ESR1 (biochemical pActivity 7.51) -> PD179844
ESR2 (biochemical pActivity 7.96); ESR1 (biochemical pActivity 6.97) -> PD182712
ESR2 (biochemical pActivity 8.05); ESR1 (biochemical pActivity 6.62) -> PD181953
ESR2 (biochemical pActivity 8.05); ESR1 (biochemical pActivity 7.37) -> PD179223
ESR2 (biochemical pActivity 8.08); ESR1 (biochemical pActivity 7.04) -> PD182705
ESR2 (biochemical pActivity 8.1); ESR1 (biochemical pActivity 6.47) -> PD181954
ESR2 (biochemical pActivity 8.15); ESR1 (biochemical pActivity 7.11) -> PD179572
ESR2 (biochemical pActivity 8.15); ESR1 (biochemical pActivity 8.05; cellular pActivity 7.3) -> JNJ-26529152
ESR2 (biochemical pActivity 8.25); ESR1 (biochemical pActivity 6.94) -> PD179944
ESR2 (biochemical pActivity 8.3); ESR1 (inhibitor; biochemical pActivity 6.93) -> PD005695
